Organism: Homo sapiens
Source: TFLink, small- and large-scale evidence (part 2 of 2)

Targets, continued:
ZNF280B, PFKM, IKZF4, LAMB2, ZNF484, ZZEF1, ACAT1, FCHSD2, ATP13A2, NAT10, ACIN1, MYRFL, PDZK1IP1, H2AC21, MTA1, ABLIM2, C1orf159, SLX9, MAMSTR, LMAN1L, PUM1, GHRL, MAP4K4, GRWD1, ECHDC1,
NODAL, RFX4, SLC49A4, PTCD1, LMAN1, LIMS2, RTEL1-TNFRSF6B, SH3BP4, PRLR, FOXM1, ZCCHC2, SPRY1, FGGY, ABCC12, GINM1, ANAPC16, THEM6, SDK1, SERPINB8, WDR83, SFXN3, POLR2E, SEL1L3, EXT1, FXR2,
RCC1, NSUN5, DTNA, ADGRB3, GLTPD2, NBPF9, RCAN3, DUSP4, EIF3F, UBE3D, CFAP54, ASB9, TMEM82, FST, CEP170B, USP12, TBC1D23, TECPR2, MYBL1, ACOX1, NFKBID, PDGFRB, SDF2, CISH, ING3,
CTRL, CHD7, CSNK1G3, TRIM47, SEC24A, DPYSL2, DEFB121, NRIP3, SCRIB, ZBED11, RAB7A, SLC51A, NECAB3, LRRC8E, ZFYVE28, SMIM13, TGFA, SCG3, IPPK, MNT, IFT80, ERLIN2, CHD2, PARP2, SLC25A51,
RIMOC1, RCOR2, TGFBR2, ADK, NEK6, ST3GAL1, IFRD1, PEG3, GPHN, RNF38, PEMT, TMEM106B, GPS2, MRPL32, WDR53, IFNAR1, CHPT1, THAP11, TMEM266, RC3H2, DCHS2, ATP5F1D, E2F5, CCN1, APOA4,
ZNF16, DIXDC1, CWF19L1, LRP12, PPIH, KLHL23, ADRA1D, TMF1, TSC22D2, EPHA3, ANKRD17, GOLPH3L, NCOR1, RPIA, ZCWPW2, CDHR3, SEPTIN5, DENR, MYH7, ATR, NYAP1, UTS2B, ERI3, PGBD5, SYNJ2,
KRT80, ABL2, TEN1, P2RX6, ADAP1, VARS2, COA3, SPTBN4, POTEF, NEMP1, MECP2, CLN6, ARID2, MAMDC2, THBS1, TSPAN33, TMEM39A, GLIPR1L1, POM121, PRELID2, ZNF605, SPAG7, ABCA3, ABI2, EFNB1,
ZNF461, ZNF169, ISCA2, BICD2, ZKSCAN7, POLM, PARN, TMEM212, NCBP3, BPTF, AGBL3, ADGRA3, MAPDA, ATF1, F10, ADAM28, CDKN2C, NRSN2, HSP90AB1, HSPBAP1, HNRNPC, CCDC86, DNAAF8, C8orf82, ANKRD13A,
GALNT2, SPATA17, EPB41L5, DHFR2, UBE2D3, TMEM220, AMT, KRT15, RANBP1, SPIN1, ZNF839, MEMO1, POMGNT2, SERGEF, RBMS1, POGZ, NKTR, HUWE1, TSFM, SCNM1, TPBG, FAM107B, MYO18B, MARS1, UBA2,
CCDC85A, FDXACB1, MAFK, C19orf44, ACAD8, SNU13, STX10, AKAP7, CRYGS, RSPH10B2, PRCC, SIAH1, MSRB1, CC2D1A, GTF3C1, SCML1, SLC25A25, ZNF30, CA8, CD36, NATD1, FAM162A, NDUFS3, TSEN15, DHCR24,
TTC4, CCDC57, CEP68, CP, CFAP410, GNAS, WIPI1, COQ6, SEMA7A, TMEM63B, CTDSP2, MTLN, ERBB2, FAM216A, PPT2, PPM1H, ERH, CNST, TFF1, TTR, MTG2, MRPS2, XPC, JRK, DFFA,
SNTG1, IGHMBP2, CPD, STXBP4, MAML1, MYO18A, BIRC6, VPS4A, RCN1, MEIS2, LLGL2, CCNG1, ANAPC10, WWP2, LSMEM1, OAZ3, SIRT6, RRBP1, PGC, KALRN, PDE4D, FOXJ3, MLLT1, TBX15, SLC17A6,
SLC33A1, TGIF1, TNPO2, SSR4, TMX2, ZNF20, SULT2A1, ZFHX2, LPCAT3, DGKA, ZNF564, SULF2, PDS5A, HMBS, FGD4, ANKUB1, PPM1J, TNFRSF10B, RLIM, CLIC3, TMEM9, EMC6, HRH3, VEPH1, STARD9,
HARS1, DMD, WDHD1, SUB1, ZSWIM4, DCLRE1C, ATP5MF, TRGV1, BPHL, ZNF213, MAPK3, ZNF709, MRPL24, OR2F1, PEX3, ABITRAM, METTL2A, SLC66A3, PLAA, PHF3, CRYZ, AFMID, ELN, KCTD19, ARMCX5,
FKBP14, RAB11B, GCGR, RANBP3, GRN, VPS41, MROH1, ZNF48, RPUSD2, CLDN14, SPECC1, KBTBD8, RFPL2, NT5DC2, ZNF724, ZNG1F, MYL6B, LAMB3, PTPN21, TFRC, CAPRIN1, LARP1, ALAS1, TAF7, SUN3,
NPPB, CREBL2, SCFD1, SRP68, PDSS1, MAPK8IP2, MRPL44, MUCL1, MEF2D, HMGB2, FAM131A, TCF19, SOCS7, ACTR6, KMT2C, SLC1A5, WDR19, LATS1, ERCC6L2, CES2, PSMB3, P3H2, SARS2, ITPRID2, ALG10B,
NBN, UBASH3B, CCDC150, SENP3, AGMAT, HNRNPD, GALNT11, ATP13A4, TBC1D19, NAGA, GSAP, KRT16, SRSF3, NOMO2, L3HYPDH, RPL41, OXTR, SOX5, UBE2K, ZNF285, SEH1L, RXFP3, CDK4, CFAP65, FAM237A,
SETD1A, CPNE8, RAI14, RAPGEF3, AP4B1, INTS3, TPST2, PAWR, MRPS15, ATP6V1G2, SELENOM, ZNF490, PPP1R13L, TMEM179, TMEM169, TCF24, RP2, MARF1, PDGFRL, ZNF214, CSGALNACT1, EFCAB11, HVCN1, CALML4, LONP1,
HBP1, WBP11, RSPO2, EEF2KMT, AFAP1, MSANTD4, RARA, TRIB1, URB2, OXCT1, APBA3, FAM89A, DLD, CD164, PRKACA, FRY, MTHFD1L, GLRX, CSPP1, ATP6V1A, SAV1, NAPA, GOLGA7B, ULK4, NUDCD2,
PHOSPHO1, MAD2L1BP, ADORA1, PTPRJ, DMKN, HDAC2, TM9SF1, TNFSF13, KCNH6, PLPP7, GAD1, A1CF, SVIL, DUSP3, TEAD1, CNN2, PNKD, RPL22, MYLK3, B3GAT3, SULT6B1, AIFM1, CCT7, CPA3, FLVCR2,
AIRIM, DDX5, RIN1, RPS15, PRKCH, PAPSS1, REPS1, KANK3, IL4R, PRSS22, ATXN2L, SH3PXD2B, CACNG2, PXDC1, ZBTB22, TAFA5, RGS3, TLCD4, VCPKMT, ITGA7, LYPLAL1, SHQ1, LIPE, PLEKHH1, LRRC8A,
MTFR2, GLMN, BLM, SSTR5, PSMA2, ECSCR, PRR11, TAF9B, CELSR3, SDHD, CDYL, SLX4, SUPT7L, TBX10, GTPBP10, ABCB9, WNT5B, GPR19, UGGT1, PSME3, ZIM2, ZNF670-ZNF695, FAM47E, ACAA1, CFAP73,
KANK2, VPS4B, CFAP206, SSH2, WIZ, RBMX, LHFPL4, DKFZp434P228, ZNF623, AFDN, BRWD3, YARS1, EPHX1, RPL29, ARID1A, ATP2A2, VPS8, PPP1R9A, NPC2, TIMM23B, NOXA1, MXRA7, TRMU, GNAI2, HSBP1,
CCT4, PRKRIP1, SNRPG, BCL7B, IL40, DENND1A, AP4M1, ATG14, PTCD3, CNTLN, CDC37L1, ATP5MC2, TACC3, ZNF584, CCNT1, HID1, MT1E, GALNT10, FOXN3, UQCRC2, KMT2D, STARD10, ZMAT2, VWC2L, RASGRF1,
KRTAP2-4, SFPQ, ZNHIT3, ITGA5, PDIA5, PRLHR, ATP6V1G2-DDX39B, CFAP126, ACSL3, AGTPBP1, CHMP4B, TBC1D14, STS, TEX12, TSEN54, TRMT10C, GRB7, SPP1, FBXO22, EPN1, RAPGEF2, ZNF12, GAPVD1, C11orf71, ZNF443,
HSP90AA1, SRSF9, HSF4, RDH11, TBC1D13, UBA1, POGK, C12orf60, DYNLL1, ZNF219, SPINK1, CHN2, DIP2B, RHOT1, COQ5, ADAM22, PEX11B, FNDC3B, MSANTD3, ADNP, KCNQ2, LEAP2, SPOP, ZNF846, CCDC159,
COPS2, SVOP, DNAH10, RBM17, PGK1, KYNU, VKORC1L1, GLMP, APOF, NAT9, KLHL21, C2orf78, SNX19, GINS1, NR6A1, LRIG3, TM2D3, CIAO2B, ALOX12B, TMEM200B, ZNF185, LRP2, AEBP2, CCL15, HEMK1,
SEC63, FADS1, INTS10, TRMT6, ARHGAP24, KLHDC3, ZNF224, SLC9C2, DRG1, SDC2, NCOA2, GPR35, MARCHF8, COPS5, KIAA0825, TGFBI, AKAP17A, USP7, HSPA2, CHFR, RPL36, CHST15, FGF14, ANKRD34A, KLHL5,
PPM1G, TJAP1, POFUT3, SPIN2B, GXYLT1, RAP2C, RARG, WSCD1, FGA, NIBAN1, SLC5A10, TTI2, ACSL6, TAF11, NDUFAB1, TRIM5, ABRAXAS1, CDKN2A, ARRDC1, TAF13, LBP, CTSB, GLCE, ANKRD16, GYS1,
ABHD12, AP1AR, LPP, KDM1A, MITD1, COL27A1, PRELID3A, ZNF398, REV1, ATG4B, FPR1, RHOBTB3, RESF1, GPRC5B, NEMF, CCZ1B, WHR1, TMEM167B, ABCC2, HNRNPLL, TMCC3, BTD, TXNL4A, C18orf32, RPS27L,
ITGB1BP1, SFI1, ZBTB41, GLYR1, SLC2A3, CRYBG1, RPS7, RTKN, GEMIN7, AHNAK, TIGD2, PCSK9, ANKRD29, PIM1, SLC39A3, CCL27, ANKRD1, ZNF707, CIMIP5, SLC4A1AP, NDUFAF5, RNF123, GNL1, BBOX1, CENPC,
TMEM120B, MAP3K3, SRARP, LRPPRC, GIPC2, AHI1, IP6K1, SORL1, MATCAP2, USH1G, PDCD7, SULT1A2, EIF2AK4, ATF7-NPFF, NOPCHAP1, ZNF805, NDUFA6, RBM47, HHATL, NRP1, PCGF5, TMEM59L, UBE2Z, CRIPAK, VCL,
GNAI3, TPX2, RGS9, ACBD3, WAC, NOP14, GHDC, SNRPE, SLC37A3, ZNF57, IBA57, CCDC22, MAB21L4, SAP30BP, MTNAP1, MAN2A1, CYTH1, APLP2, USP32, TRIP4, CXCL8, PRELID1, MBNL1, TMEM230, PHACTR2,
GOLGA7, CLDN6, THUMPD2, C1S, OPTN, SIX5, PSME4, TMEM129, SEPTIN10, G3BP1, ATAD3B, MRPL54, ELP1, MFAP3L, CCDC88A, KCTD14, SLC39A11, TBC1D16, AGPAT5, TPM4, TMCO2, LRTOMT, ERC2, TPM1, PIP5K1B,
CDKN2AIP, OARD1, FABP1, KIF16B, GLRA1, GPN3, CUL9, TCAF2C, MBNL2, APOA2, AHSG, MEA1, GNB2, MBD6, KCND1, BCAR3, PCDHGA1, WDR18, TAF2, ENAH, VAT1, OAZ1, AOX1, CLK3, CTSA,
ZNF234, PCBP2, CCHCR1, UBA5, NECAB2, UPF1, ROBO4, PHB1, ZFR2, PLAT, RGPD8, NR2F6, PDK4, PSEN1, ASAP2, WDR38, ASPSCR1, PXN, CREB3, MMP19, XPR1, ADAT2, CHPF, DYRK1A, AVPI1,
MAZ, BLOC1S6, NDUFS4, FARP1, NEDD4, SENP1, ACACB, CHM, TPRKB, ZNF787, RAB24, MIR1915HG, PAFAH1B2, SH3YL1, APPBP2, C1orf74, GBX2, NCAPH2, CD40, MAFF, E2F6, DPAGT1, TXNRD2, EDF1, PBX1,
ATXN1L, ZBTB12, WDR59, CDC25C, AKR1A1, GARS1, ACTR3, KCMF1, COMMD5, ACSS2, ERV3-1, PRKRA, WDR90, BOLA2, CASTOR3P, ZNHIT1, LEMD2, GET1, CPSF3, BCL9L, ALAD, SH3BP2, C1orf105, STIP1, MAN2C1,
CIMIP2C, NSMCE4A, RNF103, CTDP1, GPR158, MAP3K8, BRI3BP, B4GAT1, USP6NL, CALD1, PRPSAP2, LGR4, HMGA1, VMA12, ATOSA, KLHDC10, ZBTB24, LRP1B, MORC3, DNAJB9, NUCB2, CRHR1, TMEM139, CALM1, RNF130,
ADGRG7, UQCC5, TTF1, VPS28, ARNT, ARHGAP23, CAB39, BRD8, ASB8, PALMD, UNC13A, CCM2, ZSCAN22, STAMBP, EDEM1, SOWAHB, JADE1, HMGB1, RANBP6, ITGA1, FLOT1, XRN1, AANAT, MAP2K4, P2RX4,
CCDC102B, SUPT5H, MVK, ARMH1, GON4L, TEX30, FAM3B, MEP1A, WASHC4, MPP1, LMBRD1, THOC5, SERPINA1, ZC3H15, AAGAB, TMEM131L, SUDS3, ASMTL, UTP6, RFK, HADHB, UBXN4, PGAP2, PDSS2, DAGLA,
GRIK4, RAB3IL1, TFPI, ABHD18, KHSRP, CGREF1, UCHL3, ZNF281, GATA2, NRTN, SKA2, OSBPL10, PNO1, RAB30, MARCHF5, MED15, COPS7A, ARL16, HECTD1, ACAP1, TRPV3, DR1, TBC1D2B, FAH, TMEM68,
MRPL36, JDP2, RPL36AL, MUL1, CRLS1, SDHAF3, F5, CCDC9B, LSR, EPHA2, SPCS1, FOXO1, PRRT1B, PPP1R7, AADAT, FRRS1, DYNC2LI1, DHX8, ZFP1, CUL3, STN1, RB1CC1, COMMD10, SLC35D2, COL9A3,
TAF5L, SDE2, KBTBD4, HCST, MALSU1, ARPP19, YWHAE, PRRC2B, ANO3, BNIP2, C3, AIG1, MKS1, NUS1, ZNF155, RAD23A, ISG20, MXD4, NUMA1, ANKRD40CL, APC, SAMD4B, KNTC1, ZNF878, UVSSA,
ZDHHC1, SARM1, DERPC, MYBPC1, OSBP, TVP23C, TMEM259, IFTAP, URI1, TSR2, SNX29, PLK2, PRPF40A, MATN3, JSRP1, STRADB, BMP2K, TASOR2, ANKHD1-EIF4EBP3, ATP7B, RASSF7, CLMN, TSEN2, SLC44A1, CCNG2,
GRM1, CPN2, KLF5, KCTD3, ETFBKMT, GOLGA8A, CHCHD1, GNB5, NSUN6, METAP1D, LYPD6B, COMTD1, RHOG, MRPL55, SWAP70, TSN, SUGP2, YY1, EPHB1, STAB1, MIEN1, IST1, TSHZ1, INTS7, TLE3,
ANLN, GAREM1, WRN, PHACTR1, CLTC, KRCC1, GBA1, CFAP68, ZNF624, CFLAR, NFIC, ACE, FBXO46, DAB1, RNASEK, PJVK, TMEM44, IMPA2, FAM222A, ABCA4, CRK, PHLDB1, F12, ZNF251, ROCK2,
SPACA5, IFT140, MTMR2, SCGB1C2, TMTC2, DCUN1D5, PHLDB2, SKP2, SLC35E2A, PFDN5, TLL2, NT5DC4, BICD1, FAM3C, C2orf42, EMC2, TBCE, ESCO2, KPTN, MYO1B, NOL6, PDE6D, TGFBR3, TMEM182, OPRM1,
RAD9A, ARSF, MIEF2, PPM1K, AHRR, CHURC1-FNTB, ZCCHC4, ARV1, KSR1, RPL28, ZNF658, ASTN2, BABAM1, NR4A3, ZNF501, SSBP1, ZBTB35, PCYT1A, HADHA, OSGIN1, CEP104, CADPS, DMGDH, RITA1, SP100,
GPR137, PNRC1, LEPROTL1, ZNF451, ZNF609, CSNK1D, POMT1, CPLX2, BMS1, GCLM, RAD21L1, TREX1, SCN2A, SCARB1, MOB3A, SRBD1, CUX1, NBAS, PMEL, CAP2, ANKRD36B, CPB2, OTUD5, UBL7, MANSC1,
NSMCE1, CISD2, CIAO2A, QTRT2, LZTR1, MTHFD2, CCL15-CCL14, ZNF830, ZBTB20, ZAP70, EXD3, LRIG1, IGF2BP3, CEP120, FHAD1, AXDND1, NLRP14, SYDE2, HGD, ZNF34, NAGLU, NAA25, IER2, ADSS1, ACAD9,
SRSF4, LTBP3, FKBP9, ZNRF3, THEM4, DIDO1, ZNF788P, ELL, SLC18B1, NHLRC1, NUB1, EGLN3, KRTCAP2, XPOT, TUBB, SREBF1, DCTPP1, ACTN1, CCNJL, PIGS, TBC1D5, ACOX2, ARHGAP21, FYN, XXYLT1,
TTLL13, TCF7, NOMO1, ARL5B, SIRT2, LHFPL5, POLR2C, BCAR1, LRRC37A3, APOA1, SAFB2, CRKL, PPP2CB, EGLN2, POLR1G, COMMD3-BMI1, CCNB1, NAA50, PCYT1B, PNPLA2, HDDC3, SLC7A5, SYNDIG1L, JAG1, MAP2K1,
CMSS1, MAB21L3, CEP95, RGS4, MUSTN1, IFT43, VAMP7, TONSL, ABCF1, RHOD, BECN1, EP400P1, CCNI, PSME3IP1, ILK, CALB1, ZNF223, PCCA, PFKFB3, ABT1, ZNF827, KAT2B, MORN5, YAE1, ACVR1,
KIAA1586, TMEM177, OTUD1, SMAD7, AUNIP, PCDHB13, USP54, TIMM22, NCKAP1, SASS6, CTNNA1, CSMD3, ODAM, CNTRL, SOX6, TRAK2, RTN4R, ORC1, CDC42EP2, WDR20, YJU2B, TMC4, CHMP1B, PECR, DDO,
HIPK1, LTBP1, FMNL3, PIK3R1, NEDD4L, MCC, CELA2A, EML6, MCHR1, LARS1, BUD31, SNX18, LAMP3, EEPD1, SMARCA2, C3orf18, APEH, EXOC7, C11orf68, MCEE, TENT5B, CASP4, ST7L, PLAC8, APAF1,
LRBA, NUP58, TMEM18, PITX3, MYL12B, PTDSS2, RECQL5, RERE, CHST13, MBTPS1, CNPY4, TSPYL1, CCDC157, SH3BGRL2, PATJ, COX10, NAB2, SKIDA1, PSMC5, TM4SF1, ADH4, CLTB, SPOCD1, MYO5C, ZSCAN9,
MYORG, YBX3, NR1H3, CCT6A, PIK3R4, PEPD, TTC38, STX17, PIGK, HIBCH, MAPK14, NUCB1, PBRM1, CRAMP1, KCNS2, SPIRE2, IDH3G, ENO1, MBD5, VGLL4, BAZ2B, PPM1B, KDM5B, PRP4K, SMPDL3B,
HDAC7, SLC9A5, NOL9, ZNF276, ASB1, MPHOSPH10, TBCCD1, KCNH1, TMX3, POFUT2, C5orf63, CATSPER4, PTEN, MST1, SLMAP, PSCA, SLC35F5, NAF1, FANCG, C1QTNF1, COPS6, TNIP2, ING1, ANKHD1, ARG1,
SLC39A4, STUM, TAF4, UBE2E3, MAPRE3, SPTB, ERCC5, MTHFD2L, MAP3K13, IFRD2, KANSL1, BCL6, PIGC, TMEM181, KIAA0513, RNF141, TMEM108, ARFGAP1, ZNF799, RAB11FIP3, RIPK2, COPS7B, QPCT, IDUA, DTNBP1,
METTL25, ADAM29, CACNA2D4, GOLGA8B, IDH3B, SUSD2, MACROD1, H1-5, CHCHD3, RO60, TEFM, MTURN, RABGAP1L, RTN4, SPG11, GAS2L3, TSNAX-DISC1, CCDC59, EIF2B3, GRAMD1C, ZNF3, ORM1, ZC3H7A, SMC4, BUB1B,
WDR44, IYD, CD22, USP43, C2, CCDC196, CXXC1, CENPT, MYH7B, PRKCE, SDAD1, CLEC16A, SERTAD2, SLC17A5, DCUN1D3, PHKG2, PLA2G12B, RPRD1B, TYRO3, RNF207, BRPF3, ELAC1, MEI1, ENTPD5, ANKRD50,
RBM22, POLRMT, USP42, HRAS, TDP1, SERPINF1, SCRT1, ZNF543, ORMDL3, GOLGA3, STK10, DNAJB13, GNPTAB, PNPLA8, PPP1R3C, WDR25, SLC12A1, DGKE, RTTN, WTIP, HPS4, PWWP2A, NAP1L1, ERICH1, AIF1,
CEPT1, MIEF1, NXN, UNC45A, SHB, CD37, NCR3LG1, UTP18, IFT20, SEC13, MTHFD1, KAT8, ZDHHC3, PWWP3A, POLR2K, IFT74, TAFA2, KIF12, HNRNPA1, RNF113A, HDAC5, HIVEP2, DDX55, IFI6, VPS53,
RGS6, NDUFV2, MBL2, RRP1B, ANKRD20A3P, KLB, ANKRD20A4P, TM9SF2, RRAS, MLXIP, TMED10, CAPG, LRRC28, MTRF1, DDR1, ATG13, NLRP12, ZBED5, ANKRD24, CEP250, CCDC186, PPP2R5A, BCOR, GOLGA5, ACTR5,
GGT1, ANKRD2, POMT2, CCDC90B, ZER1, CDC25B, SLC17A2, PCNP, ASCC1, PPP6R3, TMEM8B, MYO15A, TTLL4, IQCH, DAPK2, MMP7, NDUFB9, TMEM41A, CLU, TPH2, POFUT4, PRDX3, CACNB4, TMC7, UBAC1,
MAP2K2, POLR2J, EHBP1, GSDMB, ISM2, SLC67A1, SPNS1, OSBP2, NEK5, ESPL1, HSPA1B, ZFP36L1, GALNT9, SPCS3, FLT3LG, PDGFB, TRAPPC2L, MYLK, PPM1M, MAN2A2, FUT5, DMTF1, PCP4, TRIM13, NUP210,
EBPL, ANXA4, APOL1, VTN, ID3, PTPRN2, TBCD, LIME1, UBE2O, RAB18, KANSL3, PIGW, ENPP3, SFT2D3, PHKB, ZGPAT, GNG4, POP4, RPS10, TTC21A, NKAIN1, FHIP1A, DNAH14, EPHB3, SMARCAL1,
PCBD2, ITGA3, BARHL1, ZNF696, SPINK13, ITGB1, FAAH2, XRCC5, WDR83OS, NELFB, MLST8, BLOC1S5, MPIG6B, SEMA4C, PIP4K2B, MRLN, DEAF1, ARHGDIB, EXOSC7, APRT, ATP13A3, EDC3, TMEM160, MAPK8, THYN1,
CHST10, KIDINS220, SCGN, CAV2, TNRC6C, YPEL5, PSMD1, TIMMDC1, SLC27A2, EDC4, TWF2, POLA1, SLC60A1, RSRC2, OGDH, KIFC2, ZFP91, IRF3, APBA1, MOB1A, TXNDC11, EPS15, PIK3C3, ACSM1, SOX12,
OTUB2, PA2G4, NME6, PRODH2, UQCC4, MISFA, IL11RA, COMMD6, PIAS1, NKIRAS2, GPATCH2, GALNS, PFKFB4, PDCD6, DCTD, YBEY, LMF1, IL6ST, JOSD2, MAPK7, CNTN3, SAT2, GDPD1, TRABD2A, GLRX3,
HGS, FKTN, RSF1, CDIPT, DUSP1, RALGAPA1, EBNA1BP2, SIDT2, PSAPL1, IPO13, GTF2F2, DNAH6, AMOTL2, CCDC126, RAB23, PDE4DIP, APOB, RUFY4, PCNX1, HDAC11, DENND4B, KCNC1, DSTN, COL4A2, PDLIM1,
SETX, FTSJ3, SP5, ANKRD11, HOXA13, STAT3, DLX6, TMEM192, METTL2B, LIMD1, AMBRA1, TSPYL2, LRRC37B, FBXO45, FLNA, FAM220A, CYB5R4, IGKV6D-41, CDK19, NUDC, SCAMP3, TRMO, ARMH2, CHODL, CFDP1,
FBXO31, CGB2, TRNAU1AP, NSFL1C, FOSL2, SERTAD3, ERMP1, CLPP, G2E3, SELENOI, TMEM59, GLRA2, FUT6, UQCC1, SLC44A4, PDIA3, ACVR1B, ZNF439, TMEM106C, TSPOAP1, LRRC36, POU6F1, CZIB, RAI1, RCL1,
SH2B1, PLEKHG3, MPPE1, SBDS, PTP4A2, PPP1R14B, TAGLN2, SHC2, MAPK11, RPP40, FIBP, KDM3A, MRPS31, CARD10, AOPEP, SLC25A16, SENP5, REPIN1, POLE, CMTM7, FBXW8, SMIM19, POLE3, SERPINB1, RAP1GAP,
CFAP74, C11orf24, TOB1, BANP, RGS22, AKAP6, SEC61A1, HMMR, CBFA2T2, GALK2, C11orf97, ARID5B, EPS8L1, TNFRSF14, CMTM8, TPP2, CHD1L, MPZ, BATF, GRIN2A, CLDND1, SCAND3, GTPBP4, NBPF19, SYT8,
EFHB, MTM1, CYB5B, TOMM40, CSTA, RBM28, MSL3, CTNNB1, WDR31, SEC61A2, ZNF212, MYO15B, SLC38A6, DAB2IP, TJP1, POLR2H, KAZALD1, NPC1

Transcription factor: TEAD3 (TEA domain transcription factor 3)
